Organism: Sus scrofa
Source: Gene Ontology annotations
Aspect: biological process
Evidence codes: IEA electronic annotation

Genes annotated directly (1):
- POPDC1 (popeye domain cAMP effector 1): involved in, IEA

Further genes annotated to more specific terms (9):
CDC42, DCHS1, EDN1, EDNRA, FLRT3, MESP1, NOTCH1, PDGFRB, PITX2

GO term: cell migration involved in heart development
The orderly movement of a cell from one site to another that will contribute to the progression of the heart over time, from its initial formation, to the mature organ.
Identifier: GO:0060973
Parent terms: is a cell migration; part of heart development
Child terms with annotated genes: cardiac neural crest cell migration involved in outflow tract morphogenesis (4); cell migration involved in endocardial cushion formation (2); cell migration to the midline involved in heart development (1); proepicardium cell migration involved in pericardium morphogenesis (1); cell migration involved in heart formation (1); cell migration involved in coronary angiogenesis (1)
